Organism: Homo sapiens
Source: Harmonizome dataset COMPARTMENTS Text-mining Protein Localization Evidence Scores
Set type: cellular component
Association: protein-cellular component associations from automated text-mining of biomedical literature
Measurement: association by text-mining

Genes (196):
LORICRIN, TGM1, IVL, FLG, LYZ, TGM3, CES1P1, SPRR3, CDAN1, IL31RA, RPTN, PNRC1, SPRR4, ANKRD54, CSTA, SCEL, SPRR2A, SPRR1B, TCHH, ESX1, LIAS, CRLS1, CSN1S1, PPL, KPRP,
MGAT4C, ELF3, ARAF, CSN2, SPRR2D, NIPAL4, KRTDAP, LCE1D, YDJC, HTRA1, ANXA4, OR1J1, JMJD6, LAP3, CDSN, HRNR, LPO, KRT10, MGAM, TLR2, CASP14, THRB, SPRR1A, CLEC3A, ALPG,
ALPP, ALPL, DAZAP2, SH3RF2, CLEC2B, CLEC10A, LTF, PDCD7, ADSL, TPD52, GPR162, GBA1LP, UGP2, ABCA12, TGM5, ARPP21, MRAP, CSN3, FLG2, CD79A, HSPD1, C1QTNF12, DNAH8, KRT1, DYNLT1,
HIP1, CYP4F22, DSC1, CXCL6, ALOXE3, ALOX12B, MAP3K12, PRR4, TLR6, PRTG, OPRPN, ANXA6, MRC1, RNASE7, EVPL, GRHL3, CROCC, CAMP, HLCS, FARP1, NXT1, AOAH, HRAS, CLPP, DGKB,
S100A3, TLR1, DCD, CAT, KRT33A, LARGE2, POU2F3, PGS1, TXN, DHRS2, CWC15, LOXL1, ASB14, LUM, GJB4, SLC67A1, LBP, CXCL8, G6PD, HAS1, CLPB, SCX, DYNC2LI1, USE1, GJB5,
GP5, CDS2, SUGP1, TLR4, FTL, LRBA, FTH1, POTEI, TFF1, MTX1, AK7, ATP12A, CYP4F2, ATP4A, ACT, CHPT1, POTEF, PGLYRP2, STS, KRT4, PDXP, PCYT1B, HPSE2, MALL, ACTG2,
SAMM50, ENPEP, CASP5, BNIP2, DHFR, CEPT1, DENND2B, S1PR5, UGDH, TREH, BPI, SOD2, CRNN, NHS, ACTA2, UBN1, CNOT2, CELSR3, PNMA2, MSL3, ANXA1, MYD88, PSAP, ALB, PDHB,
MUC3A, AASDHPPT, PTDSS1, PHB2, RNASEH2A, HGS, MPO, HM13, COLEC12, BCAT2, DSG1, NOD1, HAL, LTB, CNTN3, BCAT1, METAP1, STATH, PAPSS1, REL, SECISBP2

Set: cell envelope
An envelope that surrounds a bacterial cell and includes the cytoplasmic membrane and everything external, encompassing the periplasmic space, cell wall, and outer membrane if present. (Gene Ontology, GO_0030313)
